Relations of Saccharomyces cerevisiae PTH2 in curated interaction databases, through Pathway Commons

PTH2 interacts with CCR4 (BioGRID) [PMID 29158339]; DBF4 (IntAct) [PMID 16554755]; MRC1 (IntAct) [PMID 16554755]; SSA1 (IntAct/BioGRID) [PMID 19536198]; SSA2 (IntAct) [PMID 19536198]; TPK1 (BioGRID) [PMID 16319894]; VPS45 (IntAct) [PMID 16554755].